response to capsazepine (GO:1901594)
Homo sapiens, miEAA, GO Annotations indirect mature

microRNAs (31):
- hsa-let-7e-5p
- hsa-miR-1228-3p
- hsa-miR-1247-3p
- hsa-miR-1285-3p
- hsa-miR-1827
- hsa-miR-1910-3p
- hsa-miR-192-5p
- hsa-miR-196a-3p
- hsa-miR-215-5p
- hsa-miR-298
- hsa-miR-3187-5p
- hsa-miR-3612
- hsa-miR-455-3p
- hsa-miR-4793-3p
- hsa-miR-495-5p
- hsa-miR-508-5p
- hsa-miR-5189-5p
- hsa-miR-612
- hsa-miR-6499-3p
- hsa-miR-650
- hsa-miR-6511a-5p
- hsa-miR-6512-3p
- hsa-miR-6516-5p
- hsa-miR-661
- hsa-miR-6720-5p
- hsa-miR-6807-5p
- hsa-miR-6849-3p
- hsa-miR-6860
- hsa-miR-766-3p
- hsa-miR-7703
- hsa-miR-939-3p
